Gene set: MP_ABNORMAL_VASCULAR_ENDOTHELIAL_CELL_MORPHOLOGY
Species: Mus musculus
Database: MSigDB 2026.2.Mm, Mammalian Phenotype Ontology
Description: any structural anomaly of the cells that line the vasculature
Exact source: MP:0006055

Members (61):
- Cd40lg (CD40 ligand)
- Tie1 (tyrosine kinase with immunoglobulin-like and EGF-like domains 1)
- Manba (mannosidase, beta A, lysosomal)
- Sox18 (SRY (sex determining region Y)-box 18)
- Smad5 (SMAD family member 5)
- Mgat1 (mannoside acetylglucosaminyltransferase 1)
- S1pr1 (sphingosine-1-phosphate receptor 1)
- Reck (reversion-inducing-cysteine-rich protein with kazal motifs)
- Ngf (nerve growth factor)
- Psap (prosaposin)
- Shc1 (src homology 2 domain-containing transforming protein C1)
- Angpt1 (angiopoietin 1)
- Psen1 (presenilin 1)
- Flt1 (FMS-like tyrosine kinase 1)
- Pdgfrb (platelet derived growth factor receptor, beta polypeptide)
- Bcas3 (BCAS3 microtubule associated cell migration factor)
- Hdac7 (histone deacetylase 7)
- Adtrp (androgen dependent TFPI regulating protein)
- Adam19 (ADAM metallopeptidase domain 19)
- Clic4 (chloride intracellular channel 4)
- Adm (adrenomedullin)
- C1galt1 (core 1 synthase, glycoprotein-N-acetylgalactosamine 3-beta-galactosyltransferase, 1)
- Itgb8 (integrin beta 8)
- Pald1 (phosphatase domain containing, paladin 1)
- Braf (B-Raf proto-oncogene, serine/threonine kinase)
- Crebbp (CREB binding protein)
- Mapk7 (mitogen-activated protein kinase 7)
- Cav1 (caveolin 1, caveolae protein)
- Mfsd1 (major facilitator superfamily domain containing 1)
- Qki (quaking, KH domain containing RNA binding)
- Rarb (retinoic acid receptor, beta)
- Vezf1 (vascular endothelial zinc finger 1)
- Cd44 (CD44 antigen)
- Col15a1 (collagen, type XV, alpha 1)
- Nos3 (nitric oxide synthase 3, endothelial cell)
- Arhgef26 (Rho guanine nucleotide exchange factor 26)
- Bcl2 (B cell leukemia/lymphoma 2)
- Selp (selectin, platelet)
- Pdgfb (platelet derived growth factor subunit B)
- Arsg (arylsulfatase G)
- Esm1 (endothelial cell-specific molecule 1)
- Elk3 (ETS transcription factor ELK3)
- Cavin1 (caveolae associated 1)
- Tek (TEK receptor tyrosine kinase)
- Ptprj (protein tyrosine phosphatase receptor type J)
- Cavin2 (caveolae associated 2)
- Klf2 (Kruppel-like transcription factor 2 (lung))
- Cdh5 (cadherin 5)
- Folh1 (folate hydrolase 1)
- Plod3 (procollagen-lysine, 2-oxoglutarate 5-dioxygenase 3)
- Rasip1 (Ras interacting protein 1)
- Mdk (midkine)
- Piezo1 (piezo-type mechanosensitive ion channel component 1)
- Ppara (peroxisome proliferator activated receptor alpha)
- Wfdc2 (WAP four-disulfide core domain 2)
- Glmp (glycosylated lysosomal membrane protein)
- Vegfa (vascular endothelial growth factor A)
- Ptpn12 (protein tyrosine phosphatase, non-receptor type 12)
- Isl1 (ISL1 transcription factor, LIM/homeodomain)
- Git1 (GIT ArfGAP 1)
- Plvap (plasmalemma vesicle associated protein)
